Organism: Mus musculus
Source: Gene Ontology annotations
Aspect: biological process
Evidence codes: IEA electronic annotation; ISO sequence orthology; ISS sequence or structural similarity

Genes annotated directly (2):
- Klhl20 (kelch-like 20): involved in, ISS; IEA; ISO
- Arel1 (apoptosis resistant E3 ubiquitin protein ligase 1): involved in, ISS; IEA; ISO

GO term: protein K33-linked ubiquitination
A protein ubiquitination process in which a polymer of ubiquitin, formed by linkages between lysine residues at position 33 of the ubiquitin monomers, is added to a protein.
Identifier: GO:1990390
Parent terms: is a protein polyubiquitination
